GO term: lysosome organization
Species: Rattus norvegicus
Database: Gene Ontology annotations
Description: A process that is carried out at the cellular level which results in the assembly, arrangement of constituent parts, or disassembly of a lysosome. A lysosome is a cytoplasmic, membrane-bounded organelle that is found in most animal cells and that contains a variety of hydrolases.
Identifier: GO:0007040
Synonyms: lysosome organisation
Parent terms: is a lytic vacuole organization
Child terms with annotated genes: phagolysosome assembly (17); lysosomal membrane organization (8)
Aspect: biological process
Evidence codes: IBA biological aspect of ancestor; IEA electronic annotation; IMP mutant phenotype; ISO sequence orthology; ISS sequence or structural similarity

Genes annotated directly (15):
- Aktip (AKT interacting protein): involved in, ISS; ISO
- Clvs1 (clavesin 1): involved in, IMP PMID:19651769; IBA; IEA
- Clvs2 (clavesin 2): involved in, IMP PMID:19651769; IBA; IEA
- Fhip1b (FHF complex subunit HOOK interacting protein 1B): involved in, ISS; IBA; ISO
- Gaa (alpha glucosidase): acts upstream of or within, ISO | involved in, IBA; ISO
- Gnptab (N-acetylglucosamine-1-phosphate transferase subunits alpha and beta): involved in, IBA; IEA; ISO
- Grn (granulin precursor): involved in, ISS; ISO
- Lamtor1 (late endosomal/lysosomal adaptor, MAPK and MTOR activator 1): involved in, IEA; ISS; ISO
- Lamtor1l1 (late endosomal/lysosomal adaptor, MAPK and MTOR activator 1 like 1): involved in, IEA; ISS; ISO
- Lyset (lysosomal enzyme trafficking factor): acts upstream of or within, ISO | involved in, ISS; IEA; ISO
- Mbtps1 (membrane-bound transcription factor peptidase, site 1): involved in, ISS; ISO
- Tfeb (transcription factor EB): acts upstream of or within, ISO | involved in, IEA; ISO
- Ttpal (alpha tocopherol transfer protein like): involved in, IEA
- Vps18 (VPS18 core subunit of CORVET and HOPS complexes): involved in, IBA; IEA; ISO
- Zfyve26 (zinc finger FYVE-type containing 26): acts upstream of or within, ISO | involved in, IEA

Genes annotated directly: acts upstream of or within, ISO | involved in, IBA (6):
- AABR07028902.1
- Acp2 (acid phosphatase 2, lysosomal)
- Cln5 (CLN5 lysosomal BMP synthase)
- Lyst (lysosomal trafficking regulator)
- Mfsd8 (major facilitator superfamily domain containing 8)
- Tmem106b (transmembrane protein 106B)

Genes annotated directly: involved in, ISO (6):
- Hook1 (hook microtubule-tethering protein 1)
- Myo7a (myosin VIIA)
- Zkscan3 (zinc finger with KRAB and SCAN domains 3)
- Hook2 (hook microtubule-tethering protein 2)
- Pikfyve (phosphoinositide kinase, FYVE-type zinc finger containing)
- Tmem63a (transmembrane protein 63a)

Genes annotated directly: acts upstream of or within, ISO (22):
Ap3b1 Ap5z1 Arsg Becn1 Chmp5 Cln3 Cln8 Creg1 Gusb Hexa Hexb Hps1 Hsd17b1 Idua Lipa Naglu Pi4kb Ppt1 Snapin Spg11 Tpp1 Washc5

Genes annotated directly: involved in, IEA; ISO (9):
Abca1, Gba1, Hook3, Hps4, Lrrk2, Pdzd8, Tfe3, Tpcn2, Vps35

Further genes annotated to more specific terms (21):
- Rab20 (RAB20, member RAS oncogene family)
- Rab14 (RAB14, member RAS oncogene family)
- Osbpl10 (oxysterol binding protein-like 10)
- Osbpl11 (oxysterol binding protein-like 11)
- Rab7a (RAB7A, member RAS oncogene family)
- P2rx7 (purinergic receptor P2X 7)
- Rufy4 (RUN and FYVE domain containing 4)
- Syt7 (synaptotagmin 7)
- Rab34 (RAB34, member RAS oncogene family)
- Arf1 (ARF GTPase 1)
- Chmp3 (charged multivesicular body protein 3)
- Atp10b (ATPase phospholipid transporting 10B)
- Arl8b (ARF like GTPase 8B)
- Pla2g5 (phospholipase A2, group V)
- Arf5 (ARF GTPase 5)
- Rab39a (RAB39A, member RAS oncogene family)
- Tmem175 (transmembrane protein 175)
- Osbpl9 (oxysterol binding protein-like 9)
- Srpx (sushi-repeat-containing protein, X-linked)
- Coro1a (coronin 1A)
- Rab7b (Rab7b, member RAS oncogene family)
